# HLF (HLF transcription factor, PAR bZIP family member)

Organism: Homo sapiens
Source: ChEA3 tissue library, lung
Content: genes co-expressed with the factor in samples of this tissue

Co-expressed genes (300):
SLC34A2 SELENOP SFTPA1 LAMP3 ADGRF5 SFTA3 CGNL1 GPD1L CACNA2D2 NPNT PDZD2 CYBRD1 SFTPA2 TNS1 SLC39A8 ABCA3 CD302 RASGRF1 SFTPD CTSH SNX25 PLA2G4F ELAPOR2 TMPRSS2 SLC15A2
LRRK2 ADH1B MTARC2 NEBL UBL3 SNX30 NAPSA AQP4 DRAM1 C1orf116 CTSO CLIC5 ARHGAP31 ZNF385B CRTAC1 EPB41L5 LGI3 TAPT1 ACADL SELENBP1 RAB11FIP1 FMO2 ABI3BP AXIN2 TNS2
NDNF SUSD2 CBX7 LMO7 NPR1 AHCYL2 SNX1 SLCO4C1 UNC13B MAOA ANOS1 SHROOM4 AQP1 CDKL2 TACC1 DHCR24 HSD17B4 SPARCL1 ECM2 ETV1 WIF1 EFCC1 TGFBR2 KIAA0408 MMP28
PLXNA2 EPAS1 PTPN13 ABCA8 EMP2 DLC1 TPPP TIMP3 SH3D19 FHDC1 LIMCH1 FCHO2 NR3C2 CLDN18 SFTPC AOC3 RNF145 IL6R TMEM125 PRKAR1A WWC2 TMT1A C1QTNF7 PPP2R5A ERG
GNAQ PPP1R13B KCNS3 PRELP MAMDC2 FNIP2 C4BPA VEGFD SYT15 PARM1 FHL5 TSPAN12 STEAP4 CYYR1 EDNRB CALCOCO1 SCN4B DUOX1 CAT ITGB6 SECISBP2L FAM20A ITM2B COL6A6 HSD17B6
GSAP QKI TNXB ZBTB4 PTPN21 SHE FLRT3 RAPGEF5 LPCAT1 WWC3 WSB1 C2 A2M SYNPO DAAM2 MAGI3 KLF9 ASAH1 DOCK9 USP54 RTKN2 MGAT3 CHRDL1 IGSF10 PID1
CD34 IGIP LTBP4 ANKRD29 IRX2 KITLG MFSD2A ACE ATP8A1 PTPRB APLP2 TMEM163 DDX17 MGP SCN7A TEF SORBS1 C3 COL6A5 GRIA1 MARF1 COL4A3 CD93 ROS1 RHOBTB2
GIMAP8 MEF2A CYB5A ZMAT1 KCTD12 LRIG1 CTDSP2 CRY2 ATP11A CIRBP SLC46A2 BTG2 RPS6KA2 C1orf21 SORT1 ATP13A4 TBX4 SFTPB ARHGEF26 BMP5 FBXL3 CLIC2 RGL1 GAB1 C7
IL1R1 FAM184A TDRD10 TSPAN13 N4BP1 STAT6 RAI2 PER3 IL33 ARGLU1 MMRN2 CPB2 RBMS2 NEDD9 SGMS2 MAOB DOCK4 ENTREP1 EGR1 SMARCA2 ST3GAL5 SLC1A1 TMEM63B NOD1 C1orf198
SLIT3 STAT3 ETS2 EFCAB14 ECHDC2 ITGA8 FHL1 CERT1 PRX CDH5 HOPX SDC4 GPC4 CLEC14A MYO5C DUOXA1 KLF13 LMTK1 PREX2 NR4A1 ADARB1 HHIP C4A RNF146 ZMYND11
LUM FRY NOTCH4 RPL3P13 PEBP4 MUC1 FAM13C HSPA12B PIP5K1B HIPK3 COBLL1 NHSL1 CMKLR1 FIBIN RP11-203P23.2 RAPGEF3 RAP1A DPT IRX3 KANK2 SAMHD1 KDR ARHGEF2 SLC26A9 SPRING1
F11 CFI CCDC85A ADAMTS7P3 NKX2-1 ROBO4 OCLN NEK7 KCNJ8 MPZL2 TCIM AFF1 ZNF204P SACM1L PFKFB2 ARRDC3 LEPR CEBPA LTA4H ARHGEF15 HLA-DOA ID4 PLXND1 RCAN2 ARAP1
